Organism: Homo sapiens
Source: miEAA, miRWalk GO mature

microRNAs (50):
- hsa-let-7a-5p
- hsa-let-7b
- hsa-let-7b-5p
- hsa-let-7c
- hsa-let-7c-5p
- hsa-let-7d-5p
- hsa-let-7e
- hsa-let-7e-5p
- hsa-let-7f-5p
- hsa-let-7g
- hsa-let-7g-5p
- hsa-miR-100-5p
- hsa-miR-106b-3p
- hsa-miR-124-3p
- hsa-miR-125b-5p
- hsa-miR-1301-3p
- hsa-miR-15b-5p
- hsa-miR-16-5p
- hsa-miR-17-5p
- hsa-miR-182-5p
- hsa-miR-185-5p
- hsa-miR-18a-3p
- hsa-miR-192-5p
- hsa-miR-193b-3p
- hsa-miR-196b-3p
- hsa-miR-204-5p
- hsa-miR-215-5p
- hsa-miR-222-3p
- hsa-miR-26a-5p
- hsa-miR-296-3p
- hsa-miR-30c-5p
- hsa-miR-30e-3p
- hsa-miR-324-3p
- hsa-miR-331-3p
- hsa-miR-335-5p
- hsa-miR-34a-5p
- hsa-miR-34b-3p
- hsa-miR-34c-5p
- hsa-miR-370-3p
- hsa-miR-615-3p
- hsa-miR-671-5p
- hsa-miR-744-5p
- hsa-miR-760
- hsa-miR-877-3p
- hsa-miR-877-5p
- hsa-miR-92a-3p
- hsa-miR-93-5p
- hsa-miR-935
- hsa-miR-98-5p
- hsa-miR-99a-5p

microRNA set: GO0003906 dna apurinic or apyrimidinic site lyase activity
